Organism: Homo sapiens
Source: Harmonizome dataset ENCODE Transcription Factor Targets (part 4 of 4)
Set type: transcription factor
Association: target gene-transcription factor associations by binding of transcription factor near transcription start site of gene
Measurement: transcription factor DNA-binding by ChIP-seq

Genes, continued:
LOC100130673, LOC100130691, LOC100130700, LOC100130705, LOC100130872, LOC100130880, LOC100130899, LOC100130950, LOC100130987, LOC100130992, LOC100131047, LOC100131257, LOC100131289, LOC100131347, LOC100131496, LOC100131564, LOC100131635, LOC100131655, LOC100131691, LOC100132111, LOC100132146, LOC100132215, LOC100132356, LOC100132781, LOC100132831,
LOC100132891, LOC100133091, LOC100133286, LOC100133315, LOC100133461, LOC100134368, LOC100190940, LOC100192426, LOC100240734, LOC100240735, LOC100268168, LOC100270746, LOC100270804, LOC100271832, LOC100272217, LOC100286922, LOC100287010, LOC100287015, LOC100287036, LOC100287042, LOC100287792, LOC100287846, LOC100287944, LOC100288123, LOC100288181,
LOC100288748, LOC100288814, LOC100288842, LOC100288846, LOC100288911, LOC100288974, LOC100289230, LOC100289361, LOC100289473, LOC100289495, LOC100289511, LOC100289561, LOC100289650, LOC100289656, LOC100289673, LOC100294362, LOC100335030, LOC100379224, LOC100422737, LOC100499194, LOC100499484, LOC100499489, LOC100500773, LOC100505474, LOC100505478,
LOC100505549, LOC100505622, LOC100505658, LOC100505666, LOC100505715, LOC100505718, LOC100505776, LOC100505782, LOC100505795, LOC100505817, LOC100505835, LOC100505912, LOC100505918, LOC100505978, LOC100506023, LOC100506071, LOC100506083, LOC100506085, LOC100506124, LOC100506136, LOC100506172, LOC100506178, LOC100506207, LOC100506274, LOC100506314,
LOC100506321, LOC100506368, LOC100506388, LOC100506422, LOC100506469, LOC100506472, LOC100506474, LOC100506497, LOC100506548, LOC100506585, LOC100506688, LOC100506713, LOC100506746, LOC100506801, LOC100506804, LOC100506844, LOC100506895, LOC100507053, LOC100507091, LOC100507140, LOC100507156, LOC100507194, LOC100507217, LOC100507250, LOC100507346,
LOC100507351, LOC100507373, LOC100507377, LOC100507389, LOC100507391, LOC100507424, LOC100507462, LOC100507472, LOC100507501, LOC100507537, LOC100507557, LOC100507564, LOC100507577, LOC100507600, LOC100507634, LOC100533997, LOC100630918, LOC100630923, LOC100631378, LOC100652768, LOC100652770, LOC113230, LOC115110, LOC143188, LOC143666,
LOC145474, LOC145783, LOC145837, LOC145845, LOC146481, LOC146513, LOC148413, LOC148696, LOC148709, LOC149950, LOC150776, LOC150935, LOC151174, LOC151484, LOC152225, LOC153684, LOC153910, LOC154449, LOC154872, LOC155060, LOC157273, LOC158435, LOC1720, LOC200726, LOC221122,
LOC253044, LOC253573, LOC255654, LOC256880, LOC257396, LOC283038, LOC283070, LOC283194, LOC283299, LOC283332, LOC283335, LOC283440, LOC283683, LOC283693, LOC283710, LOC283731, LOC283856, LOC283914, LOC283922, LOC284009, LOC284023, LOC284080, LOC284294, LOC284379, LOC284395,
LOC284578, LOC284632, LOC284648, LOC284661, LOC284788, LOC284798, LOC284837, LOC284865, LOC284933, LOC284950, LOC285000, LOC285484, LOC285593, LOC285626, LOC285627, LOC285692, LOC285740, LOC285768, LOC285847, LOC285889, LOC286059, LOC286177, LOC286189, LOC286190, LOC286238,
LOC286359, LOC286367, LOC286370, LOC286437, LOC338963, LOC339166, LOC339298, LOC339529, LOC339568, LOC339593, LOC339666, LOC339685, LOC339803, LOC339807, LOC339874, LOC339975, LOC340074, LOC340107, LOC340113, LOC340357, LOC341056, LOC344967, LOC374443, LOC375196, LOC388553,
LOC388692, LOC388942, LOC389033, LOC389247, LOC389332, LOC389705, LOC389765, LOC391322, LOC392196, LOC392232, LOC399715, LOC399815, LOC400548, LOC400620, LOC400654, LOC400685, LOC400794, LOC400927, LOC400940, LOC400958, LOC401010, LOC401052, LOC401134, LOC401324, LOC401463,
LOC407835, LOC440028, LOC440040, LOC440117, LOC440173, LOC440461, LOC440600, LOC440700, LOC440896, LOC441204, LOC441455, LOC442028, LOC442497, LOC494127, LOC494141, LOC554206, LOC554223, LOC574538, LOC63930, LOC641367, LOC642236, LOC642846, LOC642852, LOC643201, LOC643339,
LOC643387, LOC643406, LOC643441, LOC643542, LOC643623, LOC643733, LOC643770, LOC643802, LOC643923, LOC644145, LOC644172, LOC644189, LOC644554, LOC644656, LOC644838, LOC644936, LOC644961, LOC645166, LOC645434, LOC645513, LOC646214, LOC646268, LOC646471, LOC646626, LOC646762,
LOC646862, LOC646903, LOC646938, LOC646999, LOC647323, LOC648691, LOC648987, LOC649133, LOC649330, LOC650293, LOC652276, LOC653160, LOC653486, LOC653653, LOC653712, LOC654342, LOC727710, LOC728024, LOC728084, LOC728175, LOC728323, LOC728392, LOC728613, LOC728730, LOC728739,
LOC728743, LOC728752, LOC728819, LOC728989, LOC729080, LOC729506, LOC729609, LOC729911, LOC729950, LOC729966, LOC729970, LOC730101, LOC730102, LOC730668, LOC731424, LOC81691, LOC90246, LOC90784, LOC93432, LOC93622, LOH12CR2, LONP1, LONP2, LONRF1, LONRF2,
LONRF3, LORICRIN, LOX, LOXHD1, LOXL1, LOXL2, LOXL3, LOXL4, LPA, LPAL2, LPAR1, LPAR2, LPAR3, LPAR4, LPAR5, LPAR6, LPCAT1, LPCAT2, LPCAT3, LPCAT4, LPGAT1, LPIN1, LPIN2, LPIN3, LPL,
LPO, LPP, LPP-AS2, LPXN, LRAT, LRATD1, LRATD2, LRBA, LRCH1, LRCH2, LRCH3, LRCH4, LRFN1, LRFN2, LRFN3, LRFN4, LRFN5, LRG1, LRGUK, LRIF1, LRIG1, LRIG2, LRIG3, LRIT1, LRIT2,
LRIT3, LRMDA, LRP1, LRP10, LRP11, LRP12, LRP1B, LRP2, LRP2BP, LRP3, LRP4, LRP5, LRP5L, LRP6, LRP8, LRPAP1, LRPPRC, LRR1, LRRC1, LRRC10, LRRC10B, LRRC14, LRRC14B, LRRC15, LRRC17,
LRRC18, LRRC2, LRRC20, LRRC23, LRRC24, LRRC25, LRRC26, LRRC27, LRRC28, LRRC3, LRRC30, LRRC31, LRRC32, LRRC34, LRRC36, LRRC37A3, LRRC37A5P, LRRC37B, LRRC37BP1, LRRC38, LRRC39, LRRC3B, LRRC3C, LRRC4, LRRC40,
LRRC41, LRRC42, LRRC43, LRRC45, LRRC46, LRRC47, LRRC49, LRRC4B, LRRC4C, LRRC52, LRRC55, LRRC56, LRRC57, LRRC58, LRRC59, LRRC61, LRRC66, LRRC69, LRRC7, LRRC70, LRRC71, LRRC72, LRRC73, LRRC74A, LRRC75A,
LRRC75B, LRRC8A, LRRC8B, LRRC8C, LRRC8C-DT, LRRC8D, LRRC8E, LRRCC1, LRRD1, LRRFIP1, LRRFIP2, LRRIQ1, LRRIQ3, LRRIQ4, LRRK1, LRRK2, LRRN1, LRRN2, LRRN3, LRRN4, LRRN4CL, LRRTM1, LRRTM2, LRRTM3, LRRTM4,
LRSAM1, LRTM1, LRTM2, LRTOMT, LRWD1, LSAMP, LSG1, LSM1, LSM10, LSM11, LSM12, LSM14A, LSM14B, LSM3, LSM4, LSM5, LSM6, LSM7, LSMEM1, LSMEM2, LSP1, LSR, LSS, LTA4H, LTAP1,
LTB4R, LTB4R2, LTBP1, LTBP2, LTBP3, LTBP4, LTBR, LTC4S, LTF, LTK, LTN1, LTV1, LUC7L, LUC7L2, LUC7L3, LUM, LURAP1, LURAP1L, LUZP1, LUZP2, LUZP4, LUZP6, LVRN, LXN, LY6D,
LY6E, LY6E-DT, LY6G6C, LY6H, LY6K, LY6S-AS1, LY75, LY75-CD302, LY86, LY86-AS1, LY9, LY96, LYAR, LYG2, LYL1, LYLDT1, LYN, LYNX1, LYPD1, LYPD3, LYPD4, LYPD5, LYPD6, LYPD6B, LYPLA1,
LYPLA2, LYPLAL1, LYRM1, LYRM2, LYRM4, LYRM7, LYRM9, LYSMD1, LYSMD2, LYSMD3, LYSMD4, LYST, LYVE1, LYZL1, LYZL2, LYZL4, LYZL6, LZIC, LZTFL1, LZTR1, LZTS2, LZTS3, M1AP, M6PR, MAB21L1,
MAB21L2, MAB21L3, MAB21L4, MACC1, MACF1, MACIR, MACROD1, MACROD2, MACROD2-AS1, MACROH2A1, MACROH2A2, MAD1L1, MAD2L1, MAD2L1BP, MAD2L2, MADCAM1, MADD, MAEA, MAEL, MAF, MAF1, MAFA, MAFB, MAFF, MAFG,
MAFG-AS1, MAFK, MAG, MAGEA10, MAGEA11, MAGEA4, MAGEA8, MAGEB1, MAGEB16, MAGEB2, MAGEB4, MAGEB6, MAGED1, MAGED2, MAGEE1, MAGEE2, MAGEF1, MAGEH1, MAGEL2, MAGI1, MAGI2, MAGI2-AS3, MAGI3, MAGIX, MAGOH,
MAGOHB, MAGT1, MAIP1, MAJIN, MAK, MAK16, MAL, MAL2, MALAT1, MALL, MALSU1, MALT1, MAMDC2, MAML1, MAML2, MAML3, MAMLD1, MAMSTR, MAN1A1, MAN1A2, MAN1B1, MAN1C1, MAN2A1, MAN2A2, MAN2B1,
MAN2B2, MAN2C1, MANBA, MANBAL, MANEA, MANEAL, MANF, MANSC1, MANSC4, MAOA, MAOB, MAP10, MAP1A, MAP1B, MAP1LC3A, MAP1LC3B, MAP1LC3B2, MAP1LC3C, MAP1S, MAP2, MAP2K1, MAP2K2, MAP2K3, MAP2K4, MAP2K5,
MAP2K6, MAP2K7, MAP3K1, MAP3K10, MAP3K11, MAP3K12, MAP3K13, MAP3K14, MAP3K15, MAP3K19, MAP3K2, MAP3K21, MAP3K3, MAP3K4, MAP3K5, MAP3K6, MAP3K7, MAP3K7CL, MAP3K8, MAP3K9, MAP4, MAP4K1, MAP4K2, MAP4K3, MAP4K4,
MAP4K5, MAP6, MAP6D1, MAP7, MAP7D1, MAP7D2, MAP7D3, MAP9, MAPDA, MAPK1, MAPK10, MAPK11, MAPK12, MAPK13, MAPK14, MAPK15, MAPK1IP1L, MAPK3, MAPK4, MAPK6, MAPK7, MAPK8, MAPK8IP1, MAPK8IP2, MAPK8IP3,
MAPK9, MAPKAP1, MAPKAPK2, MAPKAPK3, MAPKAPK5, MAPKAPK5-AS1, MAPKBP1, MAPRE1, MAPRE2, MAPRE3, MAPT, MARCHF1, MARCHF10, MARCHF11, MARCHF2, MARCHF3, MARCHF4, MARCHF5, MARCHF6, MARCHF7, MARCHF8, MARCHF9, MARCKS, MARCKSL1, MARCO,
MARF1, MARK1, MARK2, MARK2P9, MARK3, MARK4, MARS1, MARS2, MARVELD1, MARVELD2, MARVELD3, MAS1, MASP1, MASP2, MAST1, MAST2, MAST3, MAST4, MASTL, MAT1A, MAT2A, MAT2B, MATCAP1, MATCAP2, MATK,
MATN1, MATN2, MATN3, MATN4, MATR3, MAU2, MAVS, MAX, MAZ, MB, MB21D2, MBD1, MBD2, MBD3, MBD4, MBD5, MBD6, MBIP, MBL1P, MBL2, MBLAC1, MBLAC2, MBNL1, MBNL3, MBOAT1,
MBOAT2, MBOAT4, MBOAT7, MBP, MBTD1, MBTPS1, MBTPS2, MC1R, MC2R, MC3R, MC4R, MC5R, MCAM, MCAT, MCC, MCCC1, MCCC2, MCCD1, MCEE, MCEMP1, MCF2L, MCF2L-AS1, MCF2L2, MCFD2, MCHR1,
MCHR2, MCIDAS, MCL1, MCM10, MCM2, MCM3, MCM3AP, MCM3AP-AS1, MCM4, MCM5, MCM6, MCM7, MCM8, MCM9, MCMBP, MCMDC2, MCOLN1, MCOLN2, MCOLN3, MCPH1, MCRIP1, MCRIP2, MCRS1, MCTP1, MCTP2,
MCTS1, MCTS2, MCU, MCUB, MCUR1, MDC1, MDFI, MDFIC, MDGA1, MDGA2, MDH1, MDH1B, MDH2, MDK, MDM2, MDM4, MDN1, MDP1, MDS2, ME1, ME2, ME3, MEA1, MEAF6, MECOM,
MECP2, MECR, MED1, MED10, MED11, MED12, MED12L, MED13, MED13L, MED14, MED15, MED17, MED18, MED19, MED20, MED21, MED22, MED23, MED24, MED25, MED26, MED27, MED28, MED29, MED30,
MED31, MED4, MED6, MED7, MED8, MED9, MEDAG, MEF2A, MEF2B, MEF2D, MEFV, MEG3, MEG8, MEGF10, MEGF11, MEGF6, MEGF8, MEGF9, MEI1, MEIG1, MEIOB, MEIOC, MEIS1, MEIS2, MEIS3,
MEIS3P1, MELK, MELTF, MELTF-AS1, MEMO1, MEN1, MEOX1, MEOX2, MEP1A, MEP1B, MEPCE, MEPE, MERTK, MESD, MESP1, MESP2, MEST, MESTIT1, MET, METAP1, METAP1D, METAP2, METRN, METRNL, METTL1,
METTL13, METTL14, METTL15, METTL16, METTL17, METTL18, METTL21A, METTL21C, METTL22, METTL23, METTL24, METTL25, METTL26, METTL2A, METTL2B, METTL3, METTL4, METTL5, METTL6, METTL8, METTL9, MEX3A, MEX3B, MEX3C, MEX3D,
MFAP1, MFAP2, MFAP3, MFAP3L, MFAP4, MFAP5, MFF, MFGE8, MFHAS1, MFN1, MFN2, MFNG, MFRP, MFSD1, MFSD11, MFSD12, MFSD2A, MFSD2B, MFSD6, MFSD6L, MFSD8, MGA, MGARP, MGAT1, MGAT2,
MGAT3, MGAT4A, MGAT4B, MGAT5, MGAT5B, MGC12916, MGC15885, MGC16275, MGC27382, MGC2889, MGC45800, MGC72080, MGLL, MGME1, MGMT, MGP, MGRN1, MGST1, MGST2, MGST3, MIA-RAB4B, MIA2, MIA3, MIAT, MIB1,
MIB2, MICAL1, MICAL2, MICAL3, MICALL1, MICALL2, MICOS10, MICOS10-NBL1, MICOS13, MICU1, MICU2, MICU3, MID1, MID1IP1, MID2, MIDEAS, MIDN, MIEF1, MIEF2, MIEN1, MIER1, MIER2, MIER3, MIF, MIF4GD,
MIGA1, MIGA2, MIIP, MILR1, MIMS1, MIMS2, MIMT1, MINAR1, MINDY1, MINDY2, MINDY3, MINDY4, MINK1, MINPP1, MIOS, MIOX, MIP, MIPEP, MIPOL1, MIR1-1, MIR1-1HG, MIR1-2, MIR100, MIR100HG, MIR101-1,
MIR103A1, MIR103B1, MIR105-1, MIR105-2, MIR106A, MIR106B, MIR107, MIR10A, MIR10B, MIR1179, MIR1180, MIR1181, MIR1182, MIR1185-1, MIR1185-2, MIR1193, MIR1197, MIR1200, MIR1203, MIR1204, MIR1206, MIR1207, MIR1208, MIR122, MIR1224,
MIR1225, MIR1226, MIR1227, MIR1228, MIR1229, MIR1231, MIR1236, MIR1238, MIR124-1, MIR124-2, MIR124-3, MIR1243, MIR1244-1, MIR1244-2, MIR1244-3, MIR1245A, MIR1246, MIR1247, MIR1248, MIR1249, MIR1250, MIR1251, MIR1252, MIR1253, MIR1256,
MIR1257, MIR1258, MIR125A, MIR125B1, MIR125B2, MIR126, MIR1260A, MIR1260B, MIR1264, MIR1265, MIR1266, MIR127, MIR1272, MIR1275, MIR1276, MIR1277, MIR1279, MIR128-1, MIR128-2, MIR1281, MIR1282, MIR1283-1, MIR1284, MIR1286, MIR1287,
MIR1288, MIR1289-2, MIR129-1, MIR129-2, MIR1291, MIR1292, MIR1295A, MIR1296, MIR1298, MIR1301, MIR1304, MIR1305, MIR1306, MIR1307, MIR130A, MIR130B, MIR132, MIR1322, MIR1323, MIR1324, MIR133A1, MIR133B, MIR134, MIR135A2, MIR135B,
MIR136, MIR137, MIR138-1, MIR138-2, MIR139, MIR140, MIR141, MIR142, MIR143, MIR144, MIR145, MIR1468, MIR1469, MIR146A, MIR146B, MIR1470, MIR1471, MIR147A, MIR147B, MIR148A, MIR148B, MIR149, MIR150, MIR152, MIR153-1,
MIR1537, MIR1538, MIR1539, MIR154, MIR155, MIR155HG, MIR15B, MIR16-2, MIR17, MIR17HG, MIR181A1, MIR181A2, MIR181A2HG, MIR181B1, MIR181B2, MIR181C, MIR181D, MIR182, MIR184, MIR185, MIR187, MIR188, MIR18A, MIR18B, MIR1908,
MIR190A, MIR190B, MIR191, MIR1910, MIR1911, MIR1913, MIR1914, MIR1915, MIR1915HG, MIR193A, MIR193B, MIR194-1, MIR196A1, MIR196A2, MIR196B, MIR1976, MIR198, MIR199A1, MIR199A2, MIR199B, MIR19A, MIR19B1, MIR19B2, MIR200A, MIR200B,
MIR200C, MIR202, MIR203A, MIR203B, MIR204, MIR205, MIR2052, MIR2053, MIR2054, MIR205HG, MIR208A, MIR208B, MIR20A, MIR20B, MIR21, MIR210, MIR210HG, MIR211, MIR2110, MIR2114, MIR2116, MIR2117, MIR212, MIR214, MIR215,
MIR216A, MIR216B, MIR218-1, MIR218-2, MIR219A2, MIR219B, MIR22, MIR221, MIR222, MIR223, MIR2276, MIR2277, MIR2278, MIR22HG, MIR2355, MIR2392, MIR23A, MIR23AHG, MIR23B, MIR23C, MIR24-1, MIR24-2, MIR25, MIR2681, MIR2682,
MIR26A1, MIR26A2, MIR26B, MIR27A, MIR27B, MIR2861, MIR2909, MIR296, MIR298, MIR299, MIR29A, MIR29B1, MIR29B2, MIR29C, MIR300, MIR301A, MIR301B, MIR302A, MIR302D, MIR302F, MIR3064, MIR3065, MIR3074, MIR30B, MIR30C1,
MIR30C2, MIR30D, MIR30E, MIR31, MIR3115, MIR3117, MIR3119-1, MIR3119-2, MIR3120, MIR3121, MIR3122, MIR3123, MIR3124, MIR3126, MIR3128, MIR3129, MIR3130-1, MIR3130-2, MIR3131, MIR3132, MIR3134, MIR3136, MIR3138, MIR3140, MIR3141,
MIR3142, MIR3143, MIR3145, MIR3146, MIR3148, MIR3150A, MIR3150B, MIR3151, MIR3152, MIR3153, MIR3154, MIR3155A, MIR3155B, MIR3156-1, MIR3157, MIR3158-1, MIR3158-2, MIR3160-1, MIR3160-2, MIR3162, MIR3165, MIR3167, MIR3169, MIR3170, MIR3173,
MIR3175, MIR3178, MIR3182, MIR3184, MIR3185, MIR3187, MIR3188, MIR3189, MIR3190, MIR3191, MIR3192, MIR3193, MIR3194, MIR3196, MIR3197, MIR3198-1, MIR3199-1, MIR3199-2, MIR31HG, MIR32, MIR3200, MIR3201, MIR3202-1, MIR3202-2, MIR320A,
MIR320B1, MIR320C1, MIR320D2, MIR323A, MIR323B, MIR324, MIR326, MIR329-1, MIR329-2, MIR330, MIR337, MIR338, MIR339, MIR33A, MIR33B, MIR345, MIR346, MIR34A, MIR34B, MIR34C, MIR3529, MIR3591, MIR3605, MIR3606, MIR3609,
MIR3610, MIR3612, MIR3613, MIR3614, MIR3615, MIR3616, MIR3618, MIR3619, MIR362, MIR3620, MIR3621, MIR3622A, MIR3622B, MIR363, MIR3646, MIR3648-1, MIR3649, MIR3650, MIR3651, MIR3652, MIR3653, MIR3654, MIR3655, MIR3656, MIR3658,
MIR3659, MIR365A, MIR365B, MIR3660, MIR3661, MIR3662, MIR3663, MIR3664, MIR3665, MIR3666, MIR3667HG, MIR3668, MIR367, MIR3671, MIR3677, MIR3678, MIR3679, MIR3680-1, MIR3684, MIR3687-1, MIR3689A, MIR3689B, MIR3689C, MIR3689D1, MIR3689D2,
MIR3689E, MIR3689F, MIR369, MIR3690, MIR3691, MIR3692, MIR3714, MIR371A, MIR371B, MIR372, MIR373, MIR374B, MIR374C, MIR375, MIR376A1, MIR376B, MIR377, MIR378C, MIR378D1, MIR378D2, MIR378F, MIR379, MIR380, MIR381, MIR382,
MIR383, MIR3907, MIR3908, MIR3909, MIR3910-1, MIR3910-2, MIR3911, MIR3912, MIR3913-1, MIR3913-2, MIR3914-1, MIR3914-2, MIR3917, MIR3918, MIR3919, MIR3920, MIR3921, MIR3922, MIR3924, MIR3925, MIR3926-1, MIR3926-2, MIR3928, MIR3935, MIR3936,
MIR3936HG, MIR3938, MIR3939, MIR3941, MIR3942, MIR3945, MIR3960, MIR3973, MIR3975, MIR3976, MIR3977, MIR3978, MIR409, MIR410, MIR411, MIR412, MIR421, MIR423, MIR424, MIR425, MIR4251, MIR4252, MIR4253, MIR4254, MIR4255,
MIR4256, MIR4257, MIR4258, MIR4260, MIR4261, MIR4262, MIR4263, MIR4265, MIR4266, MIR4268, MIR4269, MIR4270, MIR4272, MIR4273, MIR4274, MIR4276, MIR4277, MIR4278, MIR4279, MIR4280, MIR4281, MIR4284, MIR4285, MIR4287, MIR4288,
MIR4289, MIR429, MIR4290, MIR4291, MIR4292, MIR4294, MIR4295, MIR4296, MIR4297, MIR4298, MIR4299, MIR4300, MIR4301, MIR4302, MIR4303, MIR4304, MIR4305, MIR4307, MIR4308, MIR4309, MIR431, MIR4310, MIR4311, MIR4312, MIR4313,
MIR4314, MIR4317, MIR4318, MIR432, MIR4320, MIR4321, MIR4322, MIR4323, MIR4324, MIR4325, MIR4329, MIR433, MIR4330, MIR4420, MIR4422, MIR4423, MIR4426, MIR4427, MIR4429, MIR4432, MIR4434, MIR4436A, MIR4437, MIR4439, MIR4441,
MIR4442, MIR4443, MIR4446, MIR4449, MIR4450, MIR4451, MIR4453, MIR4453HG, MIR4454, MIR4456, MIR4457, MIR4458, MIR4461, MIR4462, MIR4464, MIR4466, MIR4468, MIR4469, MIR4470, MIR4471, MIR4472-2, MIR4473, MIR4474, MIR4475, MIR4476,
MIR4478, MIR4479, MIR448, MIR4480, MIR4482, MIR4483, MIR4484, MIR4486, MIR4488, MIR4489, MIR4490, MIR4491, MIR4492, MIR4493, MIR4497, MIR4499, MIR449A, MIR449B, MIR449C, MIR4500HG, MIR4503, MIR4505, MIR4508, MIR450A1, MIR450A2,
MIR450B, MIR4510, MIR4511, MIR4513, MIR4514, MIR4515, MIR4518, MIR4519, MIR451A, MIR451B, MIR452, MIR4520-1, MIR4520-2, MIR4521, MIR4522, MIR4523, MIR4524A, MIR4526, MIR4529, MIR4530, MIR4531, MIR4532, MIR4533, MIR4534, MIR4535,
MIR4536-1, MIR454, MIR4540, MIR455, MIR4632, MIR4633, MIR4634, MIR4636, MIR4637, MIR4638, MIR4639, MIR4642, MIR4643, MIR4644, MIR4645, MIR4646, MIR4647, MIR4648, MIR4650-1, MIR4650-2, MIR4651, MIR4652, MIR4653, MIR4654, MIR4657,
MIR4658, MIR4659A, MIR4659B, MIR4661, MIR4663, MIR4664, MIR4665, MIR4666A, MIR4667, MIR4668, MIR4669, MIR4672, MIR4673, MIR4674, MIR4675, MIR4677, MIR4678, MIR4679-1, MIR4679-2, MIR4680, MIR4681, MIR4682, MIR4683, MIR4684, MIR4685,
MIR4686, MIR4687, MIR4688, MIR4690, MIR4692, MIR4693, MIR4694, MIR4695, MIR4696, MIR4697, MIR4698, MIR4699, MIR4700, MIR4701, MIR4703, MIR4705, MIR4706, MIR4707, MIR4708, MIR4709, MIR4710, MIR4711, MIR4712, MIR4713, MIR4714,
MIR4715, MIR4716, MIR4717, MIR4718, MIR4719, MIR4721, MIR4722, MIR4723, MIR4724, MIR4725, MIR4727, MIR4728, MIR4729, MIR4730, MIR4732, MIR4733, MIR4734, MIR4735, MIR4736, MIR4737, MIR4738, MIR4739, MIR4740, MIR4741, MIR4742,
MIR4744, MIR4745, MIR4746, MIR4749, MIR4750, MIR4752, MIR4753, MIR4754, MIR4755, MIR4756, MIR4757, MIR4759, MIR4760, MIR4761, MIR4762, MIR4763, MIR4764, MIR4766, MIR4767, MIR4772, MIR4775, MIR4776-1, MIR4776-2, MIR4779, MIR4780,
MIR4781, MIR4782, MIR4783, MIR4784, MIR4785, MIR4786, MIR4787, MIR4788, MIR4790, MIR4791, MIR4792, MIR4793, MIR4794, MIR4795, MIR4796, MIR4797, MIR4798, MIR4799, MIR4800, MIR4801, MIR4803, MIR4804, MIR483, MIR484, MIR485,
MIR486-1, MIR487A, MIR487B, MIR489, MIR490, MIR491, MIR492, MIR493, MIR494, MIR495, MIR496, MIR497HG, MIR499A, MIR499B, MIR500A, MIR500B, MIR501, MIR502, MIR503, MIR504, MIR5047, MIR505, MIR509-2, MIR509-3, MIR5095,
MIR510, MIR512-1, MIR512-2, MIR514A1, MIR514B, MIR515-1, MIR515-2, MIR516A2, MIR516B1, MIR516B2, MIR517A, MIR517B, MIR517C, MIR518A1, MIR518A2, MIR518B, MIR518C, MIR518D, MIR518E, MIR518F, MIR519A1, MIR519A2, MIR519C, MIR519D, MIR520A,
MIR520B, MIR520C, MIR520D, MIR520E, MIR520F, MIR520G, MIR521-2, MIR522, MIR523, MIR524, MIR526A1, MIR532, MIR539, MIR541, MIR542, MIR543, MIR548A1, MIR548A2, MIR548AA1, MIR548AA2, MIR548AD, MIR548AE2, MIR548AI, MIR548AJ2, MIR548AN,
MIR548B, MIR548C, MIR548D2, MIR548F1, MIR548F2, MIR548F3, MIR548F4, MIR548F5, MIR548G, MIR548H2, MIR548H3, MIR548H4, MIR548J, MIR548N, MIR548Q, MIR548W, MIR548X, MIR548Z, MIR549A, MIR550A1, MIR550B1, MIR551A, MIR551B, MIR554, MIR557,
MIR559, MIR563, MIR564, MIR567, MIR569, MIR570, MIR572, MIR573, MIR574, MIR575, MIR577, MIR578, MIR581, MIR583, MIR585, MIR589, MIR590, MIR591, MIR596, MIR598, MIR599, MIR600, MIR600HG, MIR601, MIR602,
MIR603, MIR605, MIR609, MIR611, MIR612, MIR614, MIR615, MIR617, MIR618, MIR620, MIR623, MIR626, MIR628, MIR629, MIR630, MIR631, MIR632, MIR634, MIR635, MIR636, MIR646HG, MIR9-1HG, MIR9-2HG, MISO1, MIX23,
MOSMO, MRM2, MRNIP, MRPL58, MTARC1, MTARC2, MTLN, MTNAP1, MTRES1, MTRFR, MUCL3, MYG1, MYORG, MYRF-AS1, NALF1, NALF2, NAXD, NAXE, NCBP3, NDUFAF8, NEBL, NEXMIF, NHSL1-AS1, NHSL3, NIBAN1,
NIBAN2, NIBAN3, NICOL1, NIPSNAP2, NKAPD1, NMRAL2P, NOCT, NOP53, NOPCHAP1, NRAD1, NSG2, NTMT2, ODAD1, ODAD2, ODAD3, ODAPH, ODR4, OGA, OTOAP1, OTULINL, PABIR1, PABIR2, PABIR3, PAK6-AS1, PALM2AKAP2,
PATJ, PAX6-AS1, PAXX, PCARE, PCLAF, PCOTH, PEAK3, PEX39, PGBDF, PGCKA1, PGGHG, PHAF1, PHETA1, PHETA2, PHF24, PICSAR, PIERCE1, PIMREG, PJVK, PLAAT1, PLAAT2, PLAAT5, PLEKHG7, PLPPR1, PLPPR2,
PLPPR3, PLPPR4, PLPPR5, POFUT3, POFUT4, POGLUT2, POGLUT3, POLR1G, POPDC1, POPDC1-AS1, POU2AF2, POU2AF3, PPDPFL, PPP3CA-DT, PRDM10-DT, PRECSIT, PRMT2IP, PRORP, PRXL2A, PRXL2B, PRXL2C, PSMA3-AS1, PSME3IP1, PUDP, PUM3,
PVALEF, PZP2P, QNG1, QTGAL, QTMAN, RAB5IF, RACK1, RADX, RAMAC, RBIS, REDIC1, RELCH, RESF1, RETREG1, RETREG2, RETREG3, REX1BD, REXO6P, RFLNA, RHEX, RIDA, RIGI, RIMOC1, RIOX1, RIOX2,
RIPOR1, RIPOR2, RIPOR3, RLIG1, RMC1, RMP64, RNASE2CP, RNF32-DT, RPP38-DT, RTL10, RTL6, RTL8A, RTL8B, RTL8C, RTRAF, RUBCN, RUBCNL, RUMY1, RUMY2, RUMY4, RUSF1, S1PR3, SACK1A, SACK1B, SACK1C,
SACK1D, SACK1E, SACK1F, SACK1G, SACK1H, SAMTOR, SANBR, SAXO5, SAXO6, SELENOH, SELENOI, SEPTIN4, SERTM2, SGF29, SHFL, SHISAL1, SHISAL2A, SHISAL2B, SHLD1, SHLD2, SHOC1, SHTN1, SINHCAF, SIRAL1, SIRAL2,
SLC33A2, SLC49A3, SLC49A4, SLC60A1, SLC60A2, SLC61A1, SLC67A2, SLC71A1, SLC71A3P, SLC75A1, SLEAR, SLF1, SLF2, SLIRP-OT1, SLX9, SMIM26, SMIM29, SMIM45, SNHG28, SNHG29, SNHG32, SNORD138, SOFU1, SPACA9, SPACDR,
SPATA31F1, SPATA31F2P, SPATA31G1, SPATA31H1, SPATA31J1, SPATA46, SPEM2, SPEN-AS1, SPINDOC, SPMIP2, SPMIP3, SPMIP4, SPMIP5, SPMIP7, SPOUT1, SPRING1, SRARP, STEEP1, STMP1, STPG3, STPG4, STUM, STYXL2, SVBP, SYNE3,
TAFA2, TAFA3, TAFA4, TAFA5, TAMALIN, TASL, TASOR, TASOR2, TCIM, TEDC1, TEDC2, TEKTIP1, TEKTL1, TENT5A, TENT5B, TENT5C, TENT5D, TEPSIN, TERB1, TERB2, TEX44, TEX47, TEX55, TEX56P, TIMCC,
TIMM29, TLCD3A, TLCD3B, TLE5, TLNRD1, TMEM121B, TMEM131L, TMEM132E-DT, TMEM250, TMEM266, TMEM267, TMEM268, TMEM272, TMEM273, TMEM277P, TMEM94, TMT1A, TMT1B, TNFRSF10A-DT, TOGARAM1, TOGARAM2, TOP6BL, TRAPPC14, TRIR, TRMO,
TRMT9B, TSLIG2, TSLIG3A, TSLIG3B, TSLIG3C, TSPOAP1, TWNK, UQCC4, UQCC6, USF3, UTP4, VCF1, VCF2, VEGFD, VIRMA, VMA22, VPS26C, VPS35L, VPS50, VSIR, VXN, WASHC2C, WASHC3, WASHC4, WASHC5,
WDCP, WDR97, WHRN, XTBD1, YJU2, YJU2B, YWHAH-AS1, ZBED11, ZBED8L, ZFTA, ZFTRAF1, ZNF22-AS1, ZNF473CR, ZNF875, ZNG1C, ZNG1E

Gene list: EZH2
enhancer of zeste 2 polycomb repressive complex 2 subunit. This gene encodes a member of the Polycomb-group (PcG) family. PcG family members form multimeric protein complexes, which are involved in maintaining the transcriptional repressive state of genes over successive cell generations. This protein associates with the embryonic ectoderm development protein, the VAV1 oncoprotein, and the X-linked nuclear protein. This protein may play a role in the hematopoietic and central nervous systems. Multiple alternatively splcied transcript variants encoding distinct isoforms have been identified for this gene. [provided by RefSeq, Feb 2011] (NCBI Entrez Gene Database, 2146)
Link: http://www.ncbi.nlm.nih.gov/gene/2146
